Organism: Homo sapiens
Source: Rat Genome Database disease ontology annotations
Evidence codes: IAGP association of genotype and phenotype

Genes annotated directly (1):
- NFE2L2 (NFE2 like bZIP transcription factor 2): IAGP from ClinVar; IAGP from OMIM; IAGP from ClinVar PMID:24130096; 2 more

Disease: immunodeficiency, developmental delay, and hypohomocysteinemia
An autosomal dominant intellectual developmental disorder characterized by immunodeficiency, mildly delayed psychomotor development, poor overall growth from infancy, and hypohomocysteinemia that has material basis in heterozygous mutation in the NFE2L2 gene on chromosome 2q31.
Identifier: DOID:0070747
Synonyms: IMDDHH
Parent terms: is a autosomal dominant intellectual developmental disorder; is a primary immunodeficiency disease; is a Developmental Disabilities; is a amino acid metabolic disorder
